regulation of astrocyte differentiation
Canis lupus familiaris, Gene Ontology annotations

Any process that modulates the frequency, rate or extent of astrocyte differentiation.

Identifier: GO:0048710
Parent terms: is a regulation of glial cell differentiation
Regulates: regulates astrocyte differentiation
Child terms with annotated genes: positive regulation of astrocyte differentiation (1); negative regulation of astrocyte differentiation (4); regulation of astrocyte activation (1)
Aspect: biological process
Evidence codes: IEA electronic annotation; ISS sequence or structural similarity

Genes annotated directly (2):
- EPHA4 (EPH receptor A4): involved in, IEA
- QKI (QKI, KH domain containing RNA binding): involved in, IEA; ISS

Further genes annotated to more specific terms (5):
- NOG (noggin)
- NR1D1 (nuclear receptor subfamily 1 group D member 1)
- HES5 (hes family bHLH transcription factor 5)
- F2 (coagulation factor II, thrombin)
- NOTCH1 (notch receptor 1)
